# cardiomyopathy

Organism: Mus musculus
Source: PTMsigDB
Category: disease-associated sites curated by PhosphoSitePlus

Proteins with sites that go up (6):
- Akt1 (Akt serine/threonine kinase 1): S473 up; PMID 35358489
- Bcl2l1 (BCL2-like 1): S14 up; PMID 24813943
- Cfl1 (cofilin 1, non-muscle): T25 up; PMID 29878125
- Gsk3b (glycogen synthase kinase 3 beta): S9 up; S389 up; PMID 35358489, 34948382
- Hspb6 (heat shock protein family B (small) member 6): S16 up; PMID 31061921
- Ppara (peroxisome proliferator activated receptor alpha): S280 up; PMID 30745182

Proteins with sites that go down (2):
- Vgll4 (vestigial like family member 4): K216-ac down
- Yap1 (yes-associated protein 1): S112 down; PMID 35358489

Proteins with sites that go both ways (1):
- A2ASS6: S12742 up; S12884 down
